Organism: Mus musculus
Source: miEAA, miRWalk GO mature

microRNAs (14):
mmu-miR-106b-5p, mmu-miR-124-3p, mmu-miR-125b-5p, mmu-miR-155-5p, mmu-miR-205-5p, mmu-miR-291a-3p, mmu-miR-291b-3p, mmu-miR-294-3p, mmu-miR-295-3p, mmu-miR-298-5p, mmu-miR-302d-3p, mmu-miR-351-5p, mmu-mir-483, mmu-miR-93-5p

microRNA set: GO0043068 positive regulation of programmed cell death
